Organism: Mus musculus
Source: Mouse Genome Informatics, Mammalian Phenotype annotations of single-gene genotypes

Genes whose perturbation gives this phenotype (5):
- Hrh2 (histamine receptor H2): Hrh2<tm1Yfks>/Hrh2<tm1Yfks> PMID:12729842
- Agr2 (anterior gradient 2): Agr2<tm1.1Lex>/Agr2<tm1.1Lex> PMID:23209296
- Runx3 (runt related transcription factor 3): Runx3<tm1Yito>/Runx3<tm1Yito> PMID:11955451
- Gpx7 (glutathione peroxidase 7): Gpx7<tm1Whle>/Gpx7<tm1Whle> PMID:23123197
- Kcnq1 (potassium voltage-gated channel, subfamily Q, member 1): Kcnq1<tm1Apf>/Kcnq1<tm1Apf> PMID:11120752

Further genes annotated to more specific terms (6):
- Atp4b (ATPase, H+/K+ exchanging, beta polypeptide)
- Foxl1 (forkhead box L1)
- Keap1 (kelch-like ECH-associated protein 1)
- Neurog3 (neurogenin 3)
- Ocln (occludin)
- Tff1 (trefoil factor 1)

Phenotype: stomach mucosa hyperplasia
increase in the number of normal cells in normal arrangement in the stomach mucosa, typically resulting in increased thickness
Identifier: MP:0010799
Synonyms: hyperplastic stomach mucosa
Parent terms: is a abnormal stomach mucosa morphology
Child terms with annotated genes: increased stomach mucosa thickness (9)
